Disease: PERIODONTITIS, LOCALIZED AGGRESSIVE
Species: Homo sapiens
Database: DisGeNET, all sources
UMLS: C1719494
Class: Disease or Syndrome

Score below 0.1, mostly text-mined (20):
IL1B, TLR2, TNF, CLU, DGKA, IL1A, IL6, CXCL8, IL17A, ITGAL, ITGB2, P2RX7, RASA1, CCL2, SETMAR, LAP, MYOM2, RGS6, IL19, RTL1
